ZDHHC8
Homo sapiens, miEAA, miRTarBase mature

microRNAs (20):
- hsa-miR-324-3p
- hsa-miR-4758-3p
- hsa-miR-6773-5p
- hsa-miR-5685
- hsa-miR-4478
- hsa-miR-296-5p
- hsa-miR-4786-5p
- hsa-miR-6724-5p
- hsa-miR-25-3p
- hsa-miR-4313
- hsa-miR-3929
- hsa-miR-6859-3p
- hsa-miR-500b-3p
- hsa-miR-4690-3p
- hsa-miR-1913
- hsa-miR-5699-5p
- hsa-miR-6890-3p
- hsa-miR-769-5p
- hsa-miR-1304-3p
- hsa-miR-3189-5p
